Gene list: gcat
Species: Homo sapiens
Database: Harmonizome dataset GeneRIF Biological Term Annotations
Description: glycine C-acetyltransferase. The degradation of L-threonine to glycine consists of a two-step biochemical pathway involving the enzymes L-threonine dehydrogenase and 2-amino-3-ketobutyrate coenzyme A ligase. L-Threonine is first converted into 2-amino-3-ketobutyrate by L-threonine dehydrogenase. This gene encodes the second enzyme in this pathway, which then catalyzes the reaction between 2-amino-3-ketobutyrate and coenzyme A to form glycine and acetyl-CoA. The encoded enzyme is considered a class II pyridoxal-phosphate-dependent aminotransferase. Alternate splicing results in multiple transcript variants. A pseudogene of this gene is found on chromosome 14. [provided by RefSeq, Jan 2010] (NCBI Entrez Gene Database, 23464)
Set type: biological term
Association: gene-biological term associations from literature-supported statements describing functions of genes
Measurement: association by literature curation

Genes (4):
- MTHFR (methylenetetrahydrofolate reductase)
- TP73 (tumor protein p73)
- MGMT (O-6-methylguanine-DNA methyltransferase)
- TNF (tumor necrosis factor)
